GO term: glutamate-5-semialdehyde dehydrogenase (NADP+) activity
Species: Candida albicans SC5314
Database: Gene Ontology annotations
Description: Catalysis of the reaction: L-glutamate 5-semialdehyde + NADP+ + phosphate = L-glutamyl 5-phosphate + H+ + NADPH.
Identifier: GO:0004350
Synonyms: glutamate-phosphate reductase activity; glutamylphosphate reductase activity
Parent terms: is a oxidoreductase activity, acting on the aldehyde or oxo group of donors, NAD or NADP as acceptor
Aspect: molecular function
Evidence codes: IBA biological aspect of ancestor

Genes annotated directly (1):
- PRO2 (glutamate-5-semialdehyde dehydrogenase): enables, IBA
